Organism: Caenorhabditis elegans
Source: Alliance of Genome Resources curated wild-type expression

Genes expressed here (5):
- cho-1 (High-affinity choline transporter 1): (Nematoda Life Stage, in situ reporter) PMID:26705699
- pag-3 (Zinc finger protein GFI1 homolog pag-3): (Nematoda Life Stage, immunohistochemistry) PMID:11923211
- egl-5 (Homeobox protein egl-5): (Nematoda Life Stage, immunohistochemistry) PMID:10049576
- nlp-14 (Neuropeptide-Like Protein): (Nematoda Life Stage, in situ reporter) PMID:23577128
- unc-17 (Vesicular acetylcholine transporter unc-17): (Nematoda Life Stage, in situ reporter) PMID:26705699

Structure: PVX
Neuron class of one male-specific interneuron, postsynaptic in ring and ventral cord.
Identifier: WBbt:0004063
Parent terms: is a interneuron; is a male-specific anatomical entity; is a nerve ring neuron
